Organism: Schizosaccharomyces pombe
Source: Gene Ontology annotations
Aspect: biological process
Evidence codes: IBA biological aspect of ancestor; IEA electronic annotation

Genes annotated directly (1):
- atp19 (F0-ATPase subunit K): involved in, IBA

Genes annotated directly: involved in, IEA; IBA (11):
- atp6 (ATP synthase F0 subunit 6)
- atp7 (F0-ATPase subunit D)
- atp17 (F0-ATPase subunit F)
- atp4 (F0-ATPase subunit atp4)
- atp16 (F1-ATPase delta subunit atp16)
- atp8 (ATP synthase F0 subunit 8)
- atp9 (ATP synthase F0 subunit 9)
- atp18 (F0-ATPase subunit J)
- atp3 (F1-ATPase gamma subunit atp3)
- atp14 (F1-ATPase subunit H)
- atp1 (F1F0 ATP synthase subunit alpha)

Genes annotated directly: involved in, IEA (5):
atp5 tim11 atp2 atp20 atp15

Further genes annotated to more specific terms (1):
inh1

GO term: proton motive force-driven ATP synthesis
The chemical reactions and pathways resulting in the formation of ATP driven by transport of protons across a membrane to generate an electrochemical gradient (proton-motive force).
Identifier: GO:0015986
Parent terms: is a ATP biosynthetic process
Child terms with annotated genes: proton motive force-driven mitochondrial ATP synthesis (18)
